PD182162
Homo sapiens, Probes & Drugs

Targets (16):
- GABRA1 (gamma-aminobutyric acid type A receptor subunit alpha1): biochemical pActivity 5.1
- GABRA2 (gamma-aminobutyric acid type A receptor subunit alpha2): biochemical pActivity 5.1
- GABRA3 (gamma-aminobutyric acid type A receptor subunit alpha3): biochemical pActivity 5.1
- GABRA4 (gamma-aminobutyric acid type A receptor subunit alpha4): biochemical pActivity 5.1
- GABRA5 (gamma-aminobutyric acid type A receptor subunit alpha5): biochemical pActivity 5.1
- GABRA6 (gamma-aminobutyric acid type A receptor subunit alpha6): biochemical pActivity 5.1
- GABRB1 (gamma-aminobutyric acid type A receptor subunit beta1): biochemical pActivity 5.1
- GABRB2 (gamma-aminobutyric acid type A receptor subunit beta2): biochemical pActivity 5.1
- GABRB3 (gamma-aminobutyric acid type A receptor subunit beta3): biochemical pActivity 5.1
- GABRD (gamma-aminobutyric acid type A receptor subunit delta): biochemical pActivity 5.1
- GABRE (gamma-aminobutyric acid type A receptor subunit epsilon): biochemical pActivity 5.1
- GABRG1 (gamma-aminobutyric acid type A receptor subunit gamma1): biochemical pActivity 5.1
- GABRG2 (gamma-aminobutyric acid type A receptor subunit gamma2): biochemical pActivity 5.1
- GABRG3 (gamma-aminobutyric acid type A receptor subunit gamma3): biochemical pActivity 5.1
- GABRP (gamma-aminobutyric acid type A receptor subunit pi): biochemical pActivity 5.1
- GABRQ (gamma-aminobutyric acid type A receptor subunit theta): biochemical pActivity 5.1
